Organism: Mus musculus
Source: Gene Ontology annotations
Aspect: biological process
Evidence codes: IMP mutant phenotype

Genes annotated directly (1):
- Slc15a4 (solute carrier family 15, member 4): involved in, IMP PMID:29155995

GO term: mast cell homeostasis
The process of regulating the proliferation and elimination of mast cells such that the total number of mast cells within a whole or part of an organism is stable over time in the absence of an outside stimulus.
Identifier: GO:0033023
Parent terms: is a leukocyte homeostasis; is a myeloid cell homeostasis
